# FOXA1 (forkhead box A1) (part 7 of 12)

Organism: Homo sapiens
Source: UniBind robust binding sites
Method: ChIP-seq peaks with a well-placed motif match, within 1000 bases of a transcription start site; from most of the collection's experiments

Genes with a site, most supported first, continued:
ENSG00000264834, RNU7-95P, GLIS1, RPL23AP85, PRKAA2, AL136985.1, AC093424.1, TM2D1, ENSG00000236646, RNU6-371P, LINC01359, RNU6-387P, WLS, LRRC7, LRRC40, MIR186, NEGR1-IT1, AC133865.1, ENSG00000237552, RNU6-1102P, IFI44, TTLL7, MCOLN3, CLCA2, ENSG00000279778,
ENSG00000284637, LRRC8B, CDC7, LOC100421273, MIR378G, LOC124904580, RNU6-1318P, EXTL2, LOC101928334, PRMT6, RPL7L1P21, STXBP3, EPS8L3, PROK1, CYMP, KRT18P57, WNT2B, LINC01356, AL591742.2, ENSG00000177173, LINC02868, PTGFRN, AL358072.1, WARS2, WARS2-AS1,
AL359915.1, LINC01780, SEC22B, AL592494.1, ENSG00000290121, RNVU1-14, AC245014.3, ITGA10, ANKRD34A, LOC124904634, ACP6, SV2A, SETDB1, MRPL9, RPTN, LCEP4, LCE1F, SPRR2A, SPRR2B, S100A6, HAX1, AL451085.1, MTX1, RNU6-1297P, SCARNA4,
ARHGEF2, IQGAP3, OR10J2P, LOC124900450, NR1I3, SDHC, DDR2, NUF2, LOC127814295, MIR1255B2, MRPS10P1, FMO3, RNU6-307P, ENSG00000260990, ENSG00000224968, RALGPS2, FAM20B, KIAA1614-AS1, IER5, C1orf21-DT, RNU7-13P, ENSG00000238061, AL591504.1, AL591504.2, AL391645.1,
RGS2-AS1, RGS2, PHLDA3, MIR5191, IPO9, IPO9-AS1, LGR6, MGAT4EP, ADIPOR1, FMOD, ENSG00000286619, IL19, MIR205HG, MIR205, G0S2, ENSG00000236136, IRF6, ENSG00000289700, NTRAS, DTL, INTS7, ENSG00000232809, ENSG00000236292, LINC01653, MTARC2,
ENSG00000221571, LOC124900455, AL592148.3, CAPN2, TTC13, AL360006.1, IRF2BP2, ENSG00000258082, TOMM20, NID1, RPL35P1, RPS7P5, DESI2, COX20, BX323046.1, KIF26B, ENSG00000227728, RPL35AP6, ENSG00000286747, TRIM58, OR2T33, SH3BP5L, MIR3124, LINC02669, ENSG00000289239,
MCM10, AL355870.1, ENSG00000229751, ENSG00000272853, CUBN, HACD1, MALRD1, ENSG00000236960, ENSG00000223928, RN7SKP220, HSPA8P3, RNU6-490P, RN7SKP132, RNU4ATAC6P, RPL21P93, DDX10P1, ENSG00000286694, AL353600.1, ZNF33A, LINC00839, RNU6-885P, CSGALNACT2, CSGALNACT2-DT, ZNF239, ZNF488,
MAPK8, TMEM273, PCDH15, ENSG00000235810, CISD1, ENSG00000122872, ZNF365, ENSG00000285837, ENSG00000228065, AL133551.1, ENSG00000221184, LRRC20, UNC5B-AS1, VCL, ZNF503, AL589863.2, AL731568.1, KCNMA1, SFTPA1, ENSG00000224886, ENSG00000224760, ENSG00000234192, ENSG00000289512, ENSG00000180581, RNY3P12,
RPL11P4, FRA10AC1, MORN4, ENSG00000288844, LINC01514, AC010789.2, CYP17A1, PCGF6, PDCD11, ATP5MK, ENSG00000232728, SMNDC1, ACSL5, ZDHHC6, VTI1A, ENSG00000288933, ENSG00000223455, LINC02930, SIGIRR, AP2A2, ENSG00000289468, RNU6-1143P, OR51R1P, OR51A4, OR51L1,
OR51M1, FHIP1B, CNGA4, ZNF214, NLRP14, AC104237.2, AC091053.2, ENSG00000254719, SBF2, LINC00958, SAA4, HPS5, SLC17A6, SLC17A6-DT, SVIP, BDNF, ENSG00000254708, ENSG00000242729, ALKBH3-AS1, AC087521.3, PEX16, AC090589.2, OR4B1, ENSG00000255113, OR4C11,
ENSG00000254953, RN7SKP259, MIR130AHG, MS4A14, LOC101927495, TMEM258, FEN1, MIR611, INCENP, AP002793.1, AP003306.2, ENSG00000285388, AP000753.1, CATSPERZ, EHD1, OVOL1, ENSG00000254762, RAB1B, YIF1A, ZDHHC24, ACTN3, GSTP1, AP003385.3, ENPP7P7, ENSG00000279459,
ENSG00000289625, ENSG00000256448, AP003031.1, LOC124902727, MIR6755, AP005436.1, AP005436.2, NAALAD2, ENSG00000280379, ENSG00000278953, KDM4F, ENDOD1, MTMR2, AP003066.1, ENSG00000255502, MMP7, LINC02552, CASP4LP, ENSG00000289383, AP002433.1, MIR34BHG, FDXACB1, HSPB2, HSPB2-C11orf52, PTS,
AP003100.1, NXPE4, ENSG00000234268, RN7SL828P, ENSG00000255239, SORL1-AS1, BLID, AP000926.2, OR8Q1P, ROBO3, AP000821.1, RPL35AP26, ETS1-AS1, FLI1, LOC101929538, B3GAT1-DT, ENSG00000255327, SLC6A13, AC007406.5, AC005344.1, AC005865.2, ENSG00000291189, AC005908.2, TIGAR, AKAP3,
NDUFA9, ENSG00000255639, LPAR5, CDCA3, ENO2, RPS20P28, KLRC1, TAS2R46, AC007527.1, ENSG00000255763, MGST1, LOC124902888, ENSG00000256994, KCNJ8, RNU1-149P, ENSG00000256353, LINC02909, AC092794.2, ENSG00000255725, FAR2, RPL21P99, ENSG00000257292, ENSG00000257376, ENSG00000257906, COL2A1,
AC004801.3, BCDIN3D, TFCP2, AC068987.1, NR4A1AS, ENSG00000257137, LINC00592, ENSG00000284883, ENSG00000258120, PCBP2, RN7SL390P, ENSG00000258086, AC079313.2, ENSG00000257477, OR6C64P, CS, ENSG00000257303, SPRYD4, ACKR5, ARHGAP9, MARS1, CYP27B1, LRIG3, ENSG00000258184, KICS2,
TBK1, ENSG00000234925, CPSF6, MIR1279, LYZ, CCT2, RAB21, TRHDE, ENSG00000257113, AC138331.1, PPP1R12A-AS1, LIN7A, ENSG00000257875, LOC105369885, ENSG00000139323, ENSG00000257252, ENSG00000257666, CCDC38, RN7SL88P, TMPO, SLC25A3, AC069437.1, ENSG00000280088, ACTR6, ANO4,
SLC5A8, STAB2, ENSG00000257327, ALDH1L2, KCTD10, GLTP, AC007834.1, AC084876.1, TRAFD1, AC079384.2, SPRING1, NOS1, VSIG10, AC002563.1, CIT, PXN, TRIAP1, GATC, NRAV, MORN3, BCL7A, RPL21P1, HCAR2, HCAR3, ENSG00000280138,
ABCB9, ENSG00000256028, GTF2H3, EIF2B1, ENSG00000280364, AC079949.1, AC079949.5, AC023595.1, ENSG00000279480, LRCOL1, PGAM5, ANKLE2, ZNF268, GJB2, ZDHHC20, SGCG, C1QTNF9B, CPAP, ENSG00000223782, CDX2, RN7SL272P, LINC00427, PDS5B, ENSG00000226968, ENSG00000234535,
EXOSC8, SUPT20H, ENSG00000225727, SUCLA2-AS1, CYSLTR2, SPRYD7, TRIM13, ENSG00000277752, LOC101929657, LOC124903233, ENSG00000289475, ENSG00000234421, ENSG00000178734, ENSG00000288552, MIR92A1, ENSG00000292285, GPC6, AL354811.1, DZIP1, RN7SL164P, ENSG00000286334, GPR183, NALCN, ENSG00000279702, RPL35P9,
AL138689.2, MYO16, IRS2, AL162497.1, NAXD, NAXD-AS1, SPACA7, AL442125.1, TFDP1, RNASE12, TRAV5, TRAV36DV7, TRAV41, BNIP3P1, RNU11-5P, ENSG00000287142, STRN3, AL355112.1, EGLN3, SNX6, AL133304.2, AL162511.1, AL132857.1, SLC25A21, SEC23A,
SEC23A-AS1, ENSG00000258591, RN7SKP193, ABHD12B, AL358334.4, GNG2, MIR4308, KTN1-AS1, DACT1, ENSG00000258445, PRKCH-AS1, ENSG00000270912, SPTB, ENSG00000288779, ENSG00000287385, SLC8A3, TTC9-DT, ENSG00000259115, DNAL1, ZNF410, TMED10, ERG28, ADCK1, ENSG00000284959, AL136040.2,
IFI27, SERPINA1, AL049839.3, SERPINA3, AK7, LINC01550, RN7SKP92, SNORD114-31, SNORD114-30, RPL26P4, ENSG00000259161, CINP, TECPR2, AL049840.5, KIF26A, ENSG00000258748, ENSG00000289840, SIVA1, JAG2, PACS2, ELMO2P1, AC090983.1, AC100836.1, ENSG00000259122, ENSG00000256951,
ENSG00000291058, EMC4, ENSG00000287973, DPH6, DPH6-DT, RTF1, PLA2G4F, MAP1A, TRIM69, RNU1-78P, SHC4, TRPM7, LOC128092252, AC090971.5, RNU6-449P, AC090518.1, AC092757.3, AC009654.1, ANXA2, MIR190A, ENSG00000259459, DAPK2, OAZ2, IGDCC3, GLCE,
AC026583.1, THAP10, ADPGK-AS1, REC114, TBC1D21, ENSG00000260624, COX5A, SCAPER, SKIC8, AC090607.5, RPL18P11, CEMIP, TMC3, ENSG00000254779, LOC105370947, ENSG00000259350, ABHD2, AC013565.3, ENSG00000259699, ENSG00000241362, ENSG00000259441, ZNF774, AC103739.1, AC107958.3, ENSG00000289464,
MIR1469, AC022523.1, ENSG00000259424, MPG, MAPK8IP3-AS1, GFER, TEDC2, ENSG00000260874, ADCY9, AC020663.2, METTL22, TNFRSF17, CPPED1, TMC7, IQCK, LOC107984888, KDM8, SULT1A1, NFATC2IP, KIF22, PAGR1, SEZ6L2, ASPHD1, ITGAL, FUS,
ARMC5, VN1R68P, ENSG00000260341, AC018558.2, HDIP1, HEATR3, RNY4P3, TENT4B, LOC124900375, ENSG00000260031, ENSG00000261804, AC018553.2, MT1A, MMP15, ENSG00000260186, NDRG4, SETD6, ENSG00000289004, RPL12P36, DUXAP11, ENSG00000237901, ENSG00000279225, ENSG00000260658, LINC02165, ENSG00000261234,
ENSG00000246898, AC018557.3, ENSG00000280334, CTCF, LOC100505942, ESRP2, RNU6-1262P, RNU4-30P, TANGO6, RNU7-42P, LOC100420066, AC026464.2, NOB1, DDX19A, DDX19A-DT, PHLPP2, AC009097.4, RNA5SP430, AC108097.1, C16orf46, ENSG00000245059, PKD1L2, ENSG00000280182, ADAD2-AS1, AC090617.2,
SMG6, SPATA22, EMC6, PELP1, PELP1-DT, ENO3, KDM6B, RNF227, CTC1, ZNF18, ENSG00000289910, TEKT3, CDRT4, ENSG00000290377, ENSG00000265401, ENSG00000290056, DRC3, TOM1L2, SLC5A10, SACK1G, ULK2, TUFMP1, SYPL1P2, TMEM97, PHF12,
RNU6-1034P, RNU6-920P, AC023389.1, AC104984.3, AC005562.1, ENSG00000248121, ENSG00000290395, TEFM, RNF135, EVI2A, MIR193A, AC003101.2, AC004253.2, AC005899.5, AC005899.7, AC079336.3, AC004223.4, TOMM20P2, SNORD7, MMP28, MIR4726, TCAP, ENSG00000265799, MIR6884, KRT10-AS1,
KRTAP4-4, NKIRAS2, DNAJC7, STAT3, AC100793.2, COA3, G6PC1, LSM12, HDAC5, KIF18B, ENSG00000267334, NMT1, DCAKD, ARHGAP27, KANSL1-AS1, AC002558.3, ENSG00000228782, ENSG00000291120, ENSG00000289599, HOXB4, PRAC2, ENSG00000273750, HOXB13, ATP5MC1, B4GALNT2P1,
MIR6165, ENSG00000226364, ENSG00000263199, C17orf67, DYNLL2-DT, SEPTIN4, ENSG00000241913, SEPTIN7P12, ENSG00000272164, ENSG00000290646, ABCA9, MIF4GD, MIF4GD-DT, ENSG00000265342, SRP68, EIF4A3, AC124319.2, ENSG00000289182, SLC25A10, RAC3, FN3K, AC024361.3, AP001178.1, ENOSF1, ENSG00000263551,
NDC80, METTL4, LPIN2, LOC124900407, IGLJCOR18, MIR3976HG, L3MBTL4, RNU6-349P, AP005202.2, VAPA, AP005271.1, ENSG00000264503, ENSG00000267733, RN7SL362P, RNMT, MIMS1, ANKRD30B, SNRPD1, RNU6-702P, AC090912.1, ENSG00000279332, RNU6-435P, OSBPL1A, ENSG00000266184, MEP1B,
CCDC178, NOL4, AC104985.1, ZNF396, AC007998.4, LOC105372066, ENSG00000267097, AC018931.1, LIPG, SKA1, MEX3C, LINC01917, AC016229.2, LINC01924, ENSG00000278971, AC090398.1, ZNF407, AC018529.1, ENSG00000286186, HCN2, GPX4, ZNF555, NCLN, LOC105372244, ZBTB7A,
CREB3L3, MYDGF, KDM4B, PTPRS, TIMM44, AC010336.8, MARCHF2, ZNF699, ZNF177, ZNF426, ZNF426-DT, ZNF562, AC020931.1, ANGPTL6, EIF3G, PDE4A, QTRT1, ZNF439, SYCE2, ENSG00000279044, ENSG00000267598, TECR, MIR639, CASP14, C19orf44,
CALR3, MYO9B, HAUS8, NR2F6, SSBP4, ENSG00000288837, NCAN, ATP13A1, ENSG00000280171, VN1R90P, ENSG00000268100, ENSG00000267768, UQCRFS1-DT, AC011507.1, SLC7A9, KCTD15, DMKN, LINC00665, ZNF875, ZNF793, ZNF793-AS1, AC093227.3, SPINT2, MAP4K1, EIF3K,
LRFN1, SUPT5H, DYRK1B, RAB4B, ENSG00000171570, ERFL, GSK3A, ENSG00000279539, AC005392.1, PLAUR, AC006213.2, ENSG00000267191, BLOC1S3, KLC3, QPCTL, SNRPD2, ENSG00000279161, TMEM160, SLC8A2, KPTN, ENSG00000268061, AC010519.1, TMEM143, GRWD1, TRPM4,
RPL13A, COX6CP7, RCN3, PRR12, NR1H2, C19orf48P, HAS1, FPR1, ENSG00000270347, ENSG00000267110, ZNF524, U2AF2, ZNF667-AS1, ZNF543, ZNF606, ZNF606-AS1, MYT1L, ENSG00000272002, U91324.1, KIDINS220, ENSG00000289033, LOC124906141, ENSG00000227718, RNU6-1288P, DDX1,
AC130710.1, LAPTM4A, AC012506.2, RPS13P4, KIF3C, AGBL5-AS1, OST4, CAD, NRBP1, CCDC121, GPN1, LOC105374378, RBKS, LBH, AL121652.1, LOC100271832, ENSG00000119812, ENSG00000232696, LINC01820, AC139712.3, VRK2, ENSG00000288932, AC092431.1, VAX2, ENSG00000277764,
AC007881.2, NAT8, ENSG00000279201, AC073263.2, LOC102724497, AC073091.4, CTNNA2, TCF7L1-IT1, RN7SL113P, REEP1, RMND5A, LINC02611, ENSG00000231822, ENSG00000230140, RNF149, ENSG00000289167, AC007278.2, ENSG00000236141, LINC01831, ENSG00000233639, ENSG00000235522, ENSG00000240935, AC114776.1, DDX11L2, LOC124906194,
ENSG00000226856, SCTR-AS1, CFAP221, AC073257.2, LINC02572, ENSG00000286957, RN7SKP154, R3HDM1, ZRANB3, MIR128-1, CXCR4, AC079793.1, ZEB2, ZEB2-AS1, ENSG00000229143, RNU6-1275P, LYPD6, LINC01818, MTA3P1, ENSG00000226878, RPEP5, ENSG00000224553, AC104088.3, ENSG00000218175, MTX2,
FKBP7, MIR4437, ENSG00000289389, ENSG00000231739, AC133106.1, AC006460.1, ENSG00000213946, AC010983.1, SATB2, TYW5, MAIP1, AOX1, SCYL2P1, AC079354.3, RAPH1, AC016903.1, LOC105373845, ZDBF2, ENSG00000223725, CRYGA, ENSG00000231017, AC108066.2, AC122136.1, SLC11A1, LINC01494,
MIR4439, ENSG00000230621, SCYGR10, ENSG00000237039, PDE6D, ATG16L1, LOC101927896, MLPH, LOC124900521, AC012485.2, ENSG00000233806, DEFB126, AL034548.1, RAD21L1, LZTS3, RPS4XP2, TRMT6, MCM8-AS1, ENSG00000182621, PAK5, AL109838.1, LOC124904984, RN7SL14P, SEC23B, EIF4E2P1,
THBD, LINC01431, CST5, RNU6-1257P, AL035252.3, ABALON, POFUT1, PLAGL2, ACSS2, ENSG00000204183, CEP250, VSTM2L, LBP, MIR548O2, ENSG00000229976, ADA, WFDC5, ENSG00000283142, LOC101929863, SDC4, PIGT, TP53RK, ENSG00000271784, RNF114, PEDS1-UBE2V1,
PEDS1, RN7SL672P, RIPOR3, ADNP, STX16, AL121917.2, SYCP2, ENSG00000228340, ENSG00000289577, BX640515.1, LOC105372710, ENSG00000273812, ENSG00000289634, SLCO4A1-AS1, AL096828.2, PRPF6, C20orf204, ENSG00000240755, ENSG00000214976, AP001172.1, D21S2088E, MRPL39, ENSG00000287109, HEMK2, LINC00945,
ATP5PO, CBR1, ENSG00000289001, HLCS-AS1, ENSG00000205622, AGPAT3, ENSG00000274225, KRTAP10-5, ENSG00000236382, PICSAR, S100B, PRMT2, DUXAP8, SEPTIN5, SEPT5-GP1BB, MED15, THAP7-AS1, MIR301B, ENSG00000253822, LOC124905170, ENSG00000227755, MIF, CABIN1, CRYBA4, XBP1,
KREMEN1, NF2, AC004882.3, ASCC2, ENSG00000249590, LOC107985579, PES1, DUSP18, LARGE-AS1, ENSG00000232081, Z82244.1, HMOX1, APOL4, TXN2, GCAT, POLR2F, C22orf23, ENSG00000291015, AL021707.3, AL021707.5, AL022318.1, SGSM3, SNU13, LINC01315, RRP7A,
PRR5, BX284656.1, IL17REL, TRABD, ENSG00000144455, ARL8B, ENSG00000291007, IL17RC, ENSG00000288550, GHRLOS, ATP2B2, AC027128.1, LINC00620, CAPN7, AC099535.2, RPL21P40, GPD1L, CMTM7, DYNC1LI1, UBP1, ACAA1, SCN5A, EIF1B, ENSG00000289558, ZBTB47,
ENSG00000230084, C3orf86P, ZNF660, ZNF35, ENSG00000288718, ENSG00000283877, SNORD13P3, MAP4, C3orf62, ENSG00000244730, INKA1, MAPKAPK3, DOCK3, MIR4787, ENSG00000272762, ITIH1, MIR8064, ACTR8, CACNA2D3, ENSG00000240777, DENND6A, DENND6A-DT, SLMAP, RPP14, HTD2,
ENSG00000240097, ADAMTS9-AS2, RPL17P17, EOGT, LOC105377155, MIR5688, ARL6, ENSG00000214405, CSP2, AC063944.3, HHLA2, ENSG00000289358, AC092468.1, TEX55, ARHGAP31, ENSG00000240471, GSK3B-DT, PARP9, DTX3L, SEC22A, ADCY5, CCDC14, HEG1, ENSG00000229048, LOC105374088,
SEC61A1, ACAD9-DT, ENSG00000241673, ENSG00000289351, NEK11, ENSG00000251011, ENSG00000201827, RNU6-1174P, RNA5SP141, FAIM, ENSG00000276304, COPB2, ENSG00000289632, AC108727.2, RNF7, ENSG00000285558, PLSCR5-AS1, TM4SF4, COMMD2, ENSG00000241143, SERP1, LOC101928105, IGSF10, AADAC, SUCNR1,
LINC02877, ENSG00000242537, LINC00880, CCNL1, ENSG00000244009, PPM1L, ENSG00000244571, ENSG00000241767, SLITRK3, ZBBX, SERPINI1, SLC2A2, DVL3, FETUB, RFC4, TPRG1, ENSG00000234076, IL1RAP, ENSG00000229325, RN7SL73P, DLG1, ENSG00000286870, RNU6-821P, ZNF595, CTBP1-AS,
FGFR3, FAM193A, TNIP2, STX18-AS1, PSAPL1, GMPSP1, RNA5SP156, PACRGL, ENSG00000289849, DHX15, ENSG00000248444, RELL1, LOC105374409, ENSG00000248227, AC079921.2, AC108050.1, AC111198.1, AC096586.2, RN7SKP199, ENSG00000249330, CORIN-AS1, FRYL, DANCR, SCFD2, AC105384.1,
ENSG00000250147, RNU6-410P, TMEM165, AC093725.2, EPHA5-AS1, LOC100422188, ENSG00000250277, ENSG00000250877, ANKRD17-DT, AFM, CXCL3, LOC643014, EPGN, AC098825.1, AC025244.2, SCARB2, AC107072.1, AC092674.1, ENSG00000250677, ENSG00000274154, GPAT3, MIR5705, RNU6-907P, ENSG00000187653, AC093810.1,
HPGDS, AC096585.1, TSPAN5, ENSG00000251636, INTS12, GSTCD, PLA2G12A, GAR1, GAR1-DT, LRIT3, AC098798.1, MIR302C, MIR302A, MIR302CHG, MIR302B, SEC24D, KIAA1191P1, LINC00613, RAB33B-AS1, RAB33B, ENSG00000286320, ENSG00000249661, NOAZFP, AC107220.1, IL15,
LOC100419356, HHIP-AS1, AC093796.1, SMAD1-AS2, ENSG00000288998, ENSG00000251482, FBXW7-AS1, AC093599.1, PLRG1, ENSG00000287770, AC104083.1, GRIA2, ENSG00000249367, AC021134.2, NAF1, MSMO1, AADAT, AC074254.2, SAP30, WDR17, AC019193.2, FAT1, COPS3P1, ENSG00000249378, ENSG00000289879,
AC122719.3, ENSG00000279908, ICE1-DT, MIR4458HG, ENSG00000250106, LINC01194, AC091893.2, AC113370.1, LINC02103, RPL21P56, TARS1, SLC45A2, ENSG00000290548, ENSG00000242292, ENSG00000248461, ENSG00000248577, CFAP53P1, OXCT1, ENSG00000249092, NNT, ENSG00000248092, CDC20B, MIR449C, AC008914.1, SETD9,
ZSWIM6, HTR1A, ENSG00000249721, AC093248.1, ENSG00000249352, CENPH, ENSG00000280187, ENSG00000285804, MRPS27, LOC101060067, GFM2, ANKDD1B, ENSG00000254170, LOC124900204, FAM151B, FAM151B-DT, ENSG00000205464, RPL10AP9, ENSG00000289008, LOC102724637, AC123595.1, ENSG00000287180, MIR583, ENSG00000249515, FAM174A,
FAM174A-DT, ENSG00000251204, ENSG00000271849, ENSG00000258864, RPL35AP15, ZNF474-AS1, ENSG00000288766, KIF3A, SOWAHA, SKP1, DDX46, TXNDC15, CATSPER3, SMAD5, NME5, WDR55, PCDH1, DELE1, RPL35AP17, ENSG00000239602, RBM27, RBM27-POU4F3, AC010251.1, LOC124901221, MIR378A,
GM2A, ATP6V1G1P5, CNOT8, GEMIN5, MED7, AC025437.2, LOC124901122, C1QTNF2, MIR3142HG, AC010291.1, ENSG00000229119, STK10, LOC124900201, KIAA1191, RN7SL684P, AC113391.1, PFN3, ENSG00000279821, ENSG00000249129, AC109479.3, LINC00847, HEIH, ENSG00000243664, TUBB2A, PRP4K,
AL138831.1, SNRNP48, RPL21P62, MIR5689HG, ERVFRD-1, ENSG00000145979, ENSG00000289257, MCUR1, RNF182, ENSG00000217585, KDM1B, ENSG00000225832, LINC00581, RPL6P18, RPL21P68, AL022170.1, H2BC1, H2AC1, TRIM38, LINC02980, ENSG00000216331, H4C5, H4C12, OR2B2, PPP1R11,
TRIM39, C6orf136, SNORD84, SNORA38, ENSG00000291302, NELFE, MIR1236, HCG25, ENSG00000289975, STK38, LOC124901525, ENSG00000220076, KCNK16, LRFN2, NFYA, ENSG00000290034, FOXP4, FOXP4-AS1, FRS3, ENSG00000237107, ZNF318, CDC5L, CD2AP, CRISP1, DEFB113,
TFAP2B, GSTA3, LOC128031835, LINC01564, KILH, LRRC1, ENSG00000218143, HCRTR2, HMGCLL1, LGSN, ADGRB3, SMAP1, LOC100132834, KHDC1, SLC17A5, COX7A2, LOC105377862, AK4P5, AL591135.2, NT5E, ENSG00000234426, RN7SL336P, ENSG00000224944, RPL7AP35, ENSG00000237567,
ATG5, ARMC2, DDO, RNU6-960P, RNU6-1226P, ENSG00000287933, KPNA5, MCM9, AL137009.1, RNU6-194P, HSF2, RNF217-AS1, HEY2-AS1, LAMA2, TAAR5, TAAR1, EYA4, ENSG00000216519, AL023284.4, RPL35AP3, ENSG00000220412, TNFAIP3, ENSG00000226004, FILNC1, AL050338.1,
ENSG00000220848, AL078581.2, RNA5SP223, AL080276.2, MIR3692, SNX9, LOC124901447, EZR, MRPL18, TCP1, LOC112267977, LOC102724087, AL450345.1, ENSG00000216624, ENSG00000235994, BX322234.2, AL135910.1, C6orf120, DLL1, AL078605.1, LOC105375118, SDK1, RNU6-215P, AC006483.2, LOC100419641,
ENSG00000229949, MIR1183, STEAP1B-AS1, ENSG00000232627, SUMO2P14, NPVF, CBX3, HNRNPA2B1, ENSG00000224322, AC007285.2, ENSG00000287249, AC006960.3, ANLN, EPDR1, TRGV7, VPS41, MPLKIP, SUGCT, MRPS24, MIR6838, POLD2, AC073968.2, IGFBP1, ZPBP, ENSG00000287521,
RRBP1P1, RNU1-14P, ENSG00000223475, ZNF736, LOC441239, SNORA15B-1, SNORA15B-2, ENSG00000244510, GTF2I, ENSG00000289059, RPL13AP17, LOC100420647, AC004023.1, CROT, BUD31, ZNF394, ZKSCAN5, ZCWPW1, MEPCE, ACTL6B, EPHB4, NAPEPLD, PMPCB, DNAJC2, AC004917.1,
AC004839.2, LSMEM1, LINC01392, AC002465.2, CFTR-AS1, ENSG00000225795, LOC100420864, GRM8, AC000123.1, ENSG00000279265, SMKR1, LOC105375501, AC008264.2, LOC101928782, CHCHD3, CYREN, AC083862.3, LOC100128052, RNU6-1272P, MRPS33, TAS2R62P, ZNF212, TMEM176B, ENSG00000241456, ENSG00000290095,
KMT2C, ENSG00000278998, CNPY1, LMBR1, ENSG00000285861, DEFB1, LOC105379224, LOC105379230, RP1L1, RPL17P29, GATA4, ENSG00000255144, ENSG00000253496, VPS37A, ENSG00000245281, NAT2, RPL30P9, PDLIM2, ENSG00000248235, RN7SL303P, TNFRSF10D, ENSG00000253483, LOC105379327, GSR, LNCMB2,
AC137579.2, ZNF703, ENSG00000254067, RNU1-124P, AC022034.4, RGS20, XKR4-AS1, AC018607.1, ENSG00000253555, LINC01299, AC009879.4, C8orf44-SGK3, AC021321.2, ENSG00000254332, ENSG00000247570, ENSG00000253383, ELOC, MIR2052, CASC9, ENSG00000276673, MRPS28, MIR5708, AC132219.1, RALYL, ENSG00000260493,
AC011773.1, ENSG00000254380, LOC100419762, ENSG00000253394, RNA5SP273, FSBP, AC083836.1, CPQ, ANKRD46, SNX31, RNU6-1224P, RPL5P24, AC025370.1, AC090802.1, ENSG00000253676, ENSG00000253228, MRS2P1, LINC00861, AC104370.1, ENSG00000278324, RNU4-25P, ENSG00000278275, MIR1207, TG, RNA5SP278,
DENND3-AS1, PTP4A3, RPL12P25, LINC01231, AK3, MIR4665, ENSG00000231381, RN7SL849P, BNC2, RNU4-26P, SNORA30B, IFNW1, CDKN2B, ELAVL2, AL161628.1, IZUMO3, AL353811.1, EQTN, PTENP1, PTENP1-AS, UBE2R2-AS1, RNU4ATAC11P, RN7SKP24, IL11RA, MELK,
LOC105376030, AL450267.1, GRHPR, AL513165.1, TRMT10B, EXOSC3, AL451127.1, RPS20P25, IDNK, KIF27, ENSG00000270166, ENSG00000165121, ENSG00000233081, ANKRD19P, AL161729.2, ENSG00000229345, HABP4, TMOD1, SEC61B, ALG2, AL358937.1, ERP44, INVS, NIPSNAP3A, ENSG00000289987,
FRRS1L, SNX30-DT, AMBP, COL27A1, TEX48, ENSG00000234692, ENSG00000274755, AL691420.1, TRAF1, CNTRL, NEK6, WDR38, ENSG00000287782, AL445222.1, CDK9, BBLN, SETX, AK8, SPACA9, GTF3C5, BRD3OS, MIR4669, SNORA17A, ENSG00000281808, MRPL41,
MT-TV, MT-RNR2, PPP2R3B, AL732314.6, PNPLA4, ENSG00000285679, ENSG00000282840, AC079171.1, TCEANC, ENSG00000288680, CDKL5, AC003659.1, TMEM47, DYNLT3, OTC, KRT8P14, MIR221, ENSG00000231566, CHST7, USP11, ENSG00000196741, CLCN5, AC233976.2, ENSG00000276897, UBQLN2,
ZXDB, LINC01278, PJA1, DLG3, RNU2-68P, HDAC8, ENSG00000285547, NAP1L2, P2RY10, SH3BGRL, HMGN5, ZNF711, TPMTP4, CPXCR1, ENSG00000270745, RPL7P55, PCDH19, TSPAN6, TMSB15A, ARMCX5, ARMCX5-GPRASP2, TCEAL1, RIPPLY1, ENSG00000215007, COL4A5,
ENSG00000220541, LOC100420320, RPL7AP72, IGSF1, LOC124905218, ENSG00000241418, GPC3-AS1, INTS6L, INTS6L-AS1, ENSG00000277486, HNRNPH1P2, CD99L2, MIR452, TMLHE, DPH3P2, TRIM60P1Y, ENSG00000228764, UBE2J2, ENSG00000228037, AL589702.1, AL512413.1, RN7SL574P, AL365330.1, CEP104, DFFB,
PER3, SPSB1, AL139424.3, AL354956.1, TARDBP, VPS13D, LINC02766, FHAD1, ENSG00000233929, LINC01783, RNU1-6P, NBPF1, RNU1-2, SH2D5, AL663074.1, ENSG00000285794, ENSG00000230068, FUCA1, MIR6731, GPN2-AS1, ENSG00000289554, MAP3K6, YTHDF2, AL357500.1, MECR,
SERINC2, LDC1P, TINAGL1, ENSG00000229167, AL354919.2, SMIM12, GPR199P, AGO3, GNL2, AL513220.1, ENSG00000286552, GJA9, PABPC4, KCNQ4, RPS3AP11, P3H1, ERMAP, MIR6079, RNU6-369P, KIF2C, BTBD19, PTCH2, LURAP1, AL445685.1, ENSG00000285839,
KTI12, ORC1, PRPF38A, ENSG00000233664, CZIB, CZIB-DT, NDC1, RNU6-830P, AL603840.1, AL445193.2, ENSG00000283445, FGGY, RN7SL488P, RN7SL130P, ROR1-AS1, CACHD1, RAVER2, SLC35D1, ENSG00000238139, RN7SL392P, DEPDC1-AS1, AL359894.1, LHX8, ENSG00000213579, SNORD45B,
AC092813.1, ENSG00000233099, RNA5SP20, NEXN-AS1, FUBP1, ENSG00000229486, SPATA1, LPAR3, MIR4423, CLCA4, LINC01140, ENSG00000238081, AL596214.1, ENSG00000228175, RPL5, ARHGAP29, CNN3, UBE2WP1, ENSG00000288810, AC104453.1, FRRS1, ENSG00000231996, LINC01307, ENSG00000162699, AL355816.1,
OVGP1, MRPL53P1, RNU7-70P, PPM1J, ENSG00000224167, MAGI3, MRPL57P1, SLC22A15, MIR320B1, PSMC1P12, ENSG00000187481, RNVU1-19, AC253572.2, LIX1L-AS1, RBM8A, ENSG00000280778, AC241644.1, RNVU1-3, RNVU1-27, RN7SL473P, HORMAD1, GABPB2, AL589765.5, AL450992.1, FLG,
LCE3E, LINC01527, S100A7A, S100A7, PSMD8P1, KCNN3, CKS1B, RUSC1, RUSC1-AS1, UBQLN4, LMNA, PMF1, PMF1-BGLAP, NES, AL138900.1, FCRL3, OR10R3P, ENSG00000224943, CRPP1, LOC101928264, IGSF8, ATP1A4, NECTIN4, AL592295.4, AL592295.5,
ENSG00000230739, CCDC190, MGST3, AL358115.1, LINC01363, RPL34P1, RN7SL333P, FMO2, SUCO, ENSG00000231020, AL136114.1, CRYZL2P-SEC16B, ENSG00000232750, TOR3A, AXDND1, AL355482.1, NPL, AL445228.1, LOC107985241, F13B, RNU6-609P, DDX59, NAV1, LMOD1, ENSG00000231547,
ENSG00000285417, LOC124900428, FCMR, PFKFB2, AL137789.2, ENSG00000231648, CAMK1G, HSD11B1, LINC00467, ENSG00000287033, RPL23AP18, ENSG00000237980, ENSG00000287008, USH2A, SPATA17-AS1, TGFB2-OT1, ENSG00000228536, AL356364.1, ENSG00000234863, HDAC1P2, HHIPL2, AL929091.1, MIXL1, LOC124904530, ZNF678,
WNT9A, OBSCN-AS1, RNA5S17, ARV1, ENSG00000227934, MIR1182, AL161640.2, ENSG00000233018, AL139161.1, LINC01139, AL359551.1, CHRM3-AS1, RGS7, LOC124904601, CHCHD4P5, ZNF496-DT, OR2L13, ZNF692, ZNF692-DT, PGBD2, AL157709.1, ENSG00000234170, AL357833.1, AKR1E2, UCN3,
ENSG00000240180, PFKFB3, ENSG00000238266, LINC00706, ENSG00000285845, SFMBT2, ENSG00000278982, GATA3, GATA3-AS1, ENSG00000225053, ENSG00000289897, SEC61A2, MIR548AK, CDC123, NUDT5, MIR4480, MEIG1, ENSG00000235020, NEBL, AL359697.1, AL390866.1, TPRKBP1, RNA5SP308, ENSG00000290014, SVIL-AS1,
LOC105376473, ENSG00000274985, RNA5SP309, LINC00838, CUL2, ANKRD30A, ENSG00000236514, ENSG00000276805, TMEM72, TMEM72-AS1, AL353801.3, AC245041.2, BMS1P7, AC060234.3, C10orf53, AL355314.1, LOC124902546, MIR3924, LOC102724768, RPLP1P10, ADO, ENSG00000270754, RNU6-697P, LOC101928994, TACR2,
ENSG00000289592, RNU6-883P, MYOZ1, SEC24C, LOC124902453, AP3M1, AC018511.5, AC010997.3, AC012560.1, AL512662.2, MAT1A, AL359195.1, NRG3, ENSG00000234931, RNU6-129P, RNU1-65P, GRID1-AS2, SNCG, MMRN2, MINPP1, MIR4678, ENSG00000286445, ENSG00000235150, SLC16A12, ENSG00000271385,
ENSG00000280485, CYP2C18, ENSG00000234026, RNU6-1274P, SLIT1, HOGA1, ENSG00000249967, POLL, PPRC1, ARL3, RN7SKP278, XPNPEP1, ADD3, MIR4295, HSPA12A, PDZD8, SFXN4, RN7SL749P, MIR4682, ENSG00000227307, ABRAXAS2, FANK1, AL360181.4, RIC8A, CD151,
MUC5AC, IFITM10, TSPAN32, C11orf21, KCNQ1-AS1, AC127526.4, PGAP2, RPS29P20, OR51F1, OR51A3P, OR52J3, LOC100418885, RNA5SP329, GVINP1, LOC283299, RIC3, SNORA3A, SNORA23, KC877392.1, GALNT18-AS1, MIR4299, LINC02547, ENSG00000254670, COPB1, USH1C,
ENSG00000254966, ENSG00000255193, DNAJC24, MIR1343, PRR5L, IFTAP, RAG2, LINC02760, ENSG00000254562, MIR670, LOC124900314, AC090559.2, AGBL2, OR4A18P, OR5I1, OR10AF1P, OR5M2P, LINC02735, ENSG00000274150, SERPING1, TMX2, TMX2-CTNND1, RNU6-899P, OR5B15P, GLYAT,
ENSG00000288788, OOSP4A, VWCE, RPLP0P2, ENSG00000289268, SCGB1A1, GNG3, SNORD25, SNORD27, SNORD26, PTTG1P2, ATL3, GPR137, RPS6KA4, NRXN2, RASGRP2, MAP4K2, CDC42BPG, PDCL2P2, ENSG00000275948, MIR612, ENSG00000290061, ENSG00000278217, LTBP3, SNX32,
CCDC85B, SART1, LOC100420020, PELI3, SYT12, ACY3, SHANK2, DHCR7-DT, ALG1L9P, MIR4692, P2RY2, LOC124902709, FAM168A, UCP2, AP003717.4, XRRA1, OR2AT2P, CLNS1A, AP003059.1, ENSG00000279793, LOC101929174, UBTFL10, ENSG00000278859, SNORA1, SNORA18,
SNORA8, SNORD5, MIR1304, MMP1, DCUN1D5, ENSG00000204403, LOC124902744, SLN, SLC35F2, ENSG00000255379, LOC124902752, AP001781.1, C11orf52, LINC02763, NCAM1, RPS29P19, NNMT, NXPE1, CADM1, PCSK7, TMEM25, TTC36-AS1, CENATAC, ENSG00000255121, HINFP,
MIR100, RPL34P23, OR8G3, ACRV1, PATE2, ENSG00000260209, TIRAP, ENSG00000254591, ENSG00000289093, ETS1, ENSG00000236616, LINC02873, ENSG00000254842, LINC02706, AC005293.1, NRIP2, ENSG00000242444, RBP5, AC018653.3, APOBEC1, SLC2A14, ENSG00000290484, ENSG00000256171, ZNF705A, CLEC6A,
RIMKLB, A2ML1, PHC1, ENSG00000256594, LINC02470, ENSG00000212127, SMIM10L1, AC134349.1, RNU7-60P, RPL23AP66, MIR614, FAM234B, AC022276.1, ENSG00000256346, RNU6-491P, ENSG00000214772, ENSG00000256627, ENSG00000256756, RN7SL67P, IAPP, RASSF8, RASSF8-AS1, AC055720.2, BMAL2, FAR2-AS1,
AC023511.3, ALG10B, LOC105369736, AC015540.1, RNA5SP360, AC012038.2, SLC38A4, AC008083.4, AC008083.2, DIP2B, ENSG00000271490, SMAGP, AC025259.1, KRT83, KRT5, TNS2, SOAT2, PFDN5, ENSG00000288663, MYG1, MYG1-AS1, ATF7-AS1, HOXC13, HOXC13-AS, ZNF385A,
GDF11, DNAJC14, TMEM198B, AC026120.3, NXPH4, COXFA4L2, INHBC, LOC124902947, MIR616, LOC128125814, AC025165.5, AVIL, LOC101927608, LINC03235, ATP23, ENSG00000240027, AC026124.2, GRIP1, AC073530.1, AC025575.2, ENSG00000258064, ENSG00000236333, LINC02445, KRR1, AC078820.1
